Organism: Caenorhabditis elegans
Source: Gene Ontology annotations
Aspect: molecular function
Evidence codes: IBA biological aspect of ancestor; IDA direct assay; IEA electronic annotation

Genes annotated directly (3):
- xrn-1 (5'-3' exoribonuclease 1): enables, IBA
- cpsf-3 (Cleavage and polyadenylation specificity factor subunit 3): enables, IBA
- xrn-2 (5'-3' exoribonuclease 2 homolog): enables, IDA PMID:19734881; IDA PMID:24462208; IEA; IBA

GO term: 5'-3' RNA exonuclease activity
Catalysis of the sequential cleavage of mononucleotides from a free 5' terminus of an RNA molecule.
Identifier: GO:0004534
Synonyms: 5'-3' exoribonuclease activity
Parent terms: is a 5'-3' exonuclease activity; is a RNA exonuclease activity, producing 5'-phosphomonoesters
